Organism: Homo sapiens
Source: Enrichr library DisGeNET
Set type: genes associated with a disease
Resource: https://www.disgenet.org

Genes (9):
FGF7 GDF15 IGF1R KLK3 PRL RMC1 SRD5A2 TP53 VEGFA

Gene list: Prostatic Adenoma
